Organism: Mus musculus
Source: MSigDB 2026.2.Mm, Mammalian Phenotype Ontology

Members (7):
Abcb4 Dmd Grem2 Il4ra Itgb3 Lrrc25 Slpi

Set: MP_INCREASED_TRANSFORMING_GROWTH_FACTOR_BETA_LEVEL
greater concentration of a paracrine growth factor that has a potential role in embryonic development, cellular differentiation, hormone secretion, and immune function
Exact source: MP:0008837
